microRNA set: AUAAAGU
Species: Sus scrofa
Database: miEAA, miRBase Seed family mature

microRNAs (1):
ssc-miR-142-5p
